GO term: cholesterol binding
Species: Candida albicans SC5314
Database: Gene Ontology annotations
Description: Binding to cholesterol (cholest-5-en-3-beta-ol); the principal sterol of vertebrates and the precursor of many steroids, including bile acids and steroid hormones.
Identifier: GO:0015485
Parent terms: is a sterol binding; is a alcohol binding
Aspect: molecular function
Evidence codes: IDA direct assay

Genes annotated directly (2):
- RBE1 (sterol-binding protein): enables, IDA PMID:30080909
- RBT4 (Rbt4p): enables, IDA PMID:30080909
